# cellular response to virus (GO:0098586)

Organism: Mus musculus
Source: miEAA, GO Annotations indirect mature

microRNAs (121):
- mmu-let-7b-5p
- mmu-let-7i-5p
- mmu-miR-101a-3p
- mmu-miR-101b-3p
- mmu-miR-106a-5p
- mmu-miR-106b-5p
- mmu-miR-107-3p
- mmu-miR-1192
- mmu-miR-1195
- mmu-miR-1199-5p
- mmu-miR-124-3p
- mmu-miR-125b-2-3p
- mmu-miR-126a-5p
- mmu-miR-129-5p
- mmu-miR-130b-3p
- mmu-miR-136-5p
- mmu-miR-139-5p
- mmu-miR-140-5p
- mmu-miR-141-3p
- mmu-miR-142a-3p
- mmu-miR-144-3p
- mmu-miR-146a-5p
- mmu-miR-146b-5p
- mmu-miR-149-5p
- mmu-miR-155-5p
- mmu-miR-15a-5p
- mmu-miR-17-3p
- mmu-miR-17-5p
- mmu-miR-181b-5p
- mmu-miR-186-5p
- mmu-miR-188-5p
- mmu-miR-191-5p
- mmu-miR-1933-3p
- mmu-miR-199a-5p
- mmu-miR-19b-3p
- mmu-miR-1a-3p
- mmu-miR-1b-5p
- mmu-miR-200b-3p
- mmu-miR-200c-3p
- mmu-miR-204-5p
- mmu-miR-206-3p
- mmu-miR-20a-5p
- mmu-miR-20b-5p
- mmu-miR-210-3p
- mmu-miR-211-5p
- mmu-miR-223-3p
- mmu-miR-224-5p
- mmu-miR-23a-3p
- mmu-miR-23b-3p
- mmu-miR-23b-5p
- mmu-miR-24-3p
- mmu-miR-26a-5p
- mmu-miR-27a-3p
- mmu-miR-27a-5p
- mmu-miR-27b-3p
- mmu-miR-297a-5p
- mmu-miR-297b-5p
- mmu-miR-297c-5p
- mmu-miR-298-5p
- mmu-miR-29b-2-5p
- mmu-miR-301b-3p
- mmu-miR-3065-5p
- mmu-miR-3075-5p
- mmu-miR-3082-5p
- mmu-miR-3089-5p
- mmu-miR-3097-3p
- mmu-miR-30a-5p
- mmu-miR-30b-5p
- mmu-miR-30c-5p
- mmu-miR-30d-5p
- mmu-miR-30e-5p
- mmu-miR-31-5p
- mmu-miR-3103-3p
- mmu-miR-324-3p
- mmu-miR-329-3p
- mmu-miR-344-3p
- mmu-miR-344c-3p
- mmu-miR-3473c
- mmu-miR-3473d
- mmu-miR-34b-5p
- mmu-miR-362-3p
- mmu-miR-362-5p
- mmu-miR-363-5p
- mmu-miR-377-3p
- mmu-miR-384-5p
- mmu-miR-410-5p
- mmu-miR-425-5p
- mmu-miR-434-3p
- mmu-miR-451a
- mmu-miR-466d-5p
- mmu-miR-466f-3p
- mmu-miR-466i-3p
- mmu-miR-466i-5p
- mmu-miR-466k
- mmu-miR-466l-5p
- mmu-miR-466m-3p
- mmu-miR-466o-3p
- mmu-miR-467a-5p
- mmu-miR-495-3p
- mmu-miR-5101
- mmu-miR-5119
- mmu-miR-5135
- mmu-miR-539-5p
- mmu-miR-665-3p
- mmu-miR-674-5p
- mmu-miR-675-3p
- mmu-miR-692
- mmu-miR-694
- mmu-miR-706
- mmu-miR-709
- mmu-miR-717
- mmu-miR-758-3p
- mmu-miR-759
- mmu-miR-7a-5p
- mmu-miR-7b-5p
- mmu-miR-804
- mmu-miR-876-5p
- mmu-miR-883a-3p
- mmu-miR-883b-3p
- mmu-miR-9-5p
- mmu-miR-98-5p
